Organism: Rattus norvegicus
Source: Rat Genome Database disease ontology annotations
Evidence codes: IMP mutant phenotype; ISO sequence orthology; ISS sequence or structural similarity

Genes annotated directly (18):
- Akap6 (A-kinase anchoring protein 6): ISO PMID:14511675
- Dmd<em1Ang>: IMP PMID:25310701
- Dmd<em1Kykn>: IMP PMID:25005781
- Itga7 (integrin subunit alpha 7): treatment, ISO PMID:23319059
- Postn (periostin): ISO from CTD PMID:21641384
- Utrn (utrophin): ISO from ClinVar PMID:25741868; ISO PMID:9288751
- Tgfb1 (transforming growth factor, beta 1): ISO from CTD PMID:21641384
- Stx1b (syntaxin 1B): ISO PMID:26604869
- Dmd (dystrophin): IMP PMID:25005781; IMP PMID:25310701; ISO from OMIM; 12 more | treatment, ISO PMID:24010700
- Stxbp1 (syntaxin binding protein 1): ISO PMID:26604869
- Ctss (cathepsin S): ISS from MouseDO
- Mmp9 (matrix metallopeptidase 9): treatment, ISO PMID:23977226
- Nos1 (nitric oxide synthase 1): ISO PMID:9542584
- Ccl2 (C-C motif chemokine ligand 2): ISO from CTD PMID:21641384
- Dag1 (dystroglycan 1): ISO PMID:11445638; ISO PMID:15833425; ISO PMID:7630355
- Cd4 (Cd4 molecule): ISO from CTD PMID:21641384
- Timp2 (TIMP metallopeptidase inhibitor 2): ISO PMID:15616792
- Pla2g6 (phospholipase A2 group VI): ISO PMID:22934738

Disease: Duchenne muscular dystrophy
A muscular dystrophy that has material basis in X-linked mutations in the DMD gene found on the X chromosome. It is characterized by rapidly progressing muscle weakness and muscle atrophy initially involving the lower extremities and eventually affecting the whole body. It affects males whereas females can be carriers. The symptoms start before the age of six and may appear at infancy.
Identifier: DOID:11723
Synonyms: childhood pseudohypertrophic muscular dystrophy; DMD; Duchenne and Becker muscular dystrophy; Duchenne-Becker muscular dystrophy; Duchenne type progressive muscular dystrophy; DYSTROPHINOPATHIES
Parent terms: is a X-linked recessive disease; is a muscular dystrophy
